clearance of foreign intracellular DNA
Macaca mulatta, Gene Ontology annotations

A defense process that protects an organism from invading foreign DNA.

Identifier: GO:0044355
Parent terms: is a clearance of foreign intracellular nucleic acids
Aspect: biological process
Evidence codes: IEA electronic annotation

Genes annotated directly: involved in, IEA (4):
APOBEC3B APOBEC3F APOBEC3G APOBEC3H
